Organism: Homo sapiens
Source: DSigDB
Evidence: ChEMBL activity

Targets (1):
- CDK2 (cyclin dependent kinase 2)

Compound: Dinaciclib
